abnormal habenula morphology
Mus musculus, Mouse Genome Informatics, Mammalian Phenotype annotations of single-gene genotypes

any structural anomaly in the group of nuclei that makes up the small eminence on the dorsomedial surface of the thalamus, just in front of the dorsal commissure on the lateral edge of the habenular trigone

Identifier: MP:0004082
Synonyms: abnormal habenular nucleus morphology
Parent terms: is a abnormal epithalamus morphology
Child terms with annotated genes: increased habenula size (1)

Genes whose perturbation gives this phenotype (4):
- Agtr2 (angiotensin II receptor, type 2): Agtr2<tm1Tin>/Y PMID:11384784
- Mycbp2 (MYC binding protein 2, E3 ubiquitin protein ligase): Mycbp2<tm1.1Adia>/Mycbp2<tm1.1Adia> PMID:17901218
- Nrp2 (neuropilin 2): Nrp2<Gt(GST039)Byg>/Nrp2<Gt(GST039)Byg> PMID:10707971
- Sema3f (sema domain, immunoglobulin domain (Ig), short basic domain, secreted, (semaphorin) 3F): Sema3f<tm1.2Ddg>/Sema3f<tm1.2Ddg> PMID:12890759

Further genes annotated to more specific terms (1):
- Chd7 (chromodomain helicase DNA binding protein 7)
